Organism: Gallus gallus
Source: Gene Ontology annotations
Aspect: biological process
Evidence codes: IBA biological aspect of ancestor; IEA electronic annotation; IMP mutant phenotype

Genes annotated directly (3):
- CSNK1D (casein kinase 1 delta): involved in, IBA; IEA
- HAUS8 (HAUS augmin like complex subunit 8): involved in, IBA; IEA
- CEP63 (centrosomal protein 63): involved in, IMP PMID:19182792; IBA

Genes annotated directly: involved in, IBA (7):
MAPRE2, MAPRE3, TUBGCP2, TUBGCP3, TUBGCP4, TUBGCP5, TUBGCP6

Genes annotated directly: involved in, IEA (7):
HAUS6 HDAC3 INO80 MAP9 NCOR1 NEK2 RCC1

Genes annotated directly: involved in, IEA; IBA (4):
- HAUS1 (HAUS augmin like complex subunit 1)
- HAUS2 (HAUS augmin like complex subunit 2)
- HAUS3 (HAUS augmin-like complex, subunit 3)
- LOC101751348 (HAUS augmin-like complex subunit 3-like)

Further genes annotated to more specific terms (40):
NUMA1, PRICKLE1, SMC3, AAAS, ABRAXAS1, ZNF207, WASHC5, KIF2A, LSM14A, RAB11A, ABRAXAS2, SPICE1, PIBF1, CEP192, TPX2, UHRF1, GOLGA2, KIF23, DCAF13, KIF4B, RACGAP1, KIF11, WRAP73, INCENP, NDC80,
INCENPL, BCCIP, ARHGEF10, LOC429032, CLASP2, PRC1, DDB1, MZT1, CCDC66, MAP10, PTEN, STAG2, CCDC61, SKA3, KIF20B

GO term: spindle assembly
The aggregation, arrangement and bonding together of a set of components to form the spindle, the array of microtubules and associated molecules that serves to move duplicated chromosomes apart.
Identifier: GO:0051225
Synonyms: bipolar spindle biosynthesis; bipolar spindle formation; spindle biosynthesis; spindle formation
Parent terms: is a spindle organization; is a membraneless organelle assembly; part of chromosome segregation
Child terms with annotated genes: spindle midzone assembly (8); anastral spindle assembly (1); meiotic spindle assembly (7); mitotic spindle assembly (30)
